# protection from non-homologous end joining at telomere

Organism: Aspergillus nidulans FGSC A4
Source: Gene Ontology annotations
Aspect: biological process
Evidence codes: IBA biological aspect of ancestor

A process that prevents non-homologous end joining at telomere, thereby ensuring that telomeres do not fuse.

Genes annotated directly (1):
- ANIA_01906 (putative transcription factor Rap1): involved in, IBA

Identifier: GO:0031848
Synonyms: protection from NHEJ-mediated telomere fusion
Parent terms: is a telomere maintenance in response to DNA damage; part of telomere capping
